Organism: Homo sapiens
Source: Harmonizome dataset Roadmap Epigenomics Histone Modification Site Profiles
Set type: histone modification site profile
Association: gene-histone modification site profile associations by modification of histone near gene in cell or tissue
Measurement: histone DNA-binding by ChIP-seq

Genes (1402):
AAMP, AASDH, ABCC2, ABHD11, ABITRAM, ABL2, ACAD8, ACADVL, ACOT2, ACP1, ACTR2, ACTR3, ACTR8, ACVRL1, ACY1, ACYP1, ADAM19, ADAM32, ADAT2, ADD1, ADGRG6, ADHFE1, ADORA3, ADSS2, AFG1L,
AFG2B, AFG3L1P, AGA, AGGF1, AHR, AHSA1, AIG1, AIMP1, AIMP2, AK8, AKR7A2, AKT3, ALDOA, ALG10B, ALG12, ALKBH1, ALKBH4, ALKBH6, AMOT, ANGPTL3, ANGPTL5, ANKRD18B, ANKRD28, ANKRD36BP1, ANKRD39,
ANKRD9, ANP32A, ANTXR1, AP1G2, AP5M1, AP5Z1, APBA1, APBA3, APBB3, APOBEC3B, APOBEC4, APOL6, APOLD1, APOOL, ARHGAP1, ARHGAP32, ARID1B, ARID3B, ARL16, ARL6, ARPC1B, ARPC5, ARSA, ASB3, ASB7,
ASCC1, ATAD3A, ATE1, ATG16L2, ATG9A, ATP5ME, ATP5MG, ATP5PF, ATP6V0A2, ATP6V0C, AUP1, AVL9, AVPI1, B4GALT2, B4GALT7, BACE1-AS, BAD, BAG2, BAG5, BBOF1, BBS10, BBS5, BCKDHA, BCL2L11, BCLAF3,
BCS1L, BEND7, BICRAL, BLID, BLTP1, BOD1L1, BRAP, BRD7P3, BRD8, BRICD5, BSCL2, BTD, BTF3L4, C11orf42, C11ORF48, C15orf40, C1orf50, C1RL, C20orf96, C21orf58, C2orf76, C3orf18, C3orf38, C4orf33, C8orf33,
C8orf82, C9orf40, CAB39L, CACNA1A, CACNA2D1, CACNB1, CACTIN-AS1, CACYBP, CALR, CAMSAP2, CAMTA2, CAPRIN1, CASC15, CASC2, CASS4, CBFB, CBL, CBLL1, CBX1, CBX7, CBY1, CCDC122, CCDC136, CCDC142, CCDC18,
CCDC50, CCDC59, CCDC7, CCDC83, CCND3, CCNI, CCNL2, CCPG1, CCSER2, CCT6A, CCT6B, CD109, CD151, CD2AP, CD99P1, CDC42BPB, CDC42SE2, CDCA3, CDCA5, CDCA8, CDH2, CDK4, CDKN1A, CELSR2, CENATAC,
CENPE, CENPH, CEP104, CEP135, CEP170, CEP57, CEP76, CEP78, CEP95, CERS6, CES2, CETN3, CFAP299, CHD8, CHEK1, CHIC1, CHKB, CHKB-CPT1B, CHMP1A, CHMP2B, CHTOP, CIAO2B, CIAPIN1, CIC, CKAP2,
CKAP5, CLEC11A, CMYA5, CNN1, CNOT6L, CNPY2, COA4, COA5, COA8, COG4, COL3A1, COL4A5, COMMD4, COMMD7, COMMD9, COP1, COPB2, COPG2, COPS8, COQ3, COQ9, COX14, COX7A2, COXFA4, CPD,
CPSF7, CPT1C, CRCP, CRELD2, CROCCP3, CROT, CRYL1, CSGALNACT2, CSTB, CTNS, CUL1, CUTA, CUTC, CYB561D1, CYB5D2, CYFIP1, CYP27A1, DAAM2, DAPK2, DBF4, DBI, DCAF13, DCLRE1A, DDAH1, DDX12P,
DDX3X, DDX46, DDX55, DDX60, DDX60L, DEDD2, DEGS1, DEMA1, DENND5A, DFFB, DGCR6L, DGCR8, DHCR7, DHRS1, DHX30, DHX57, DHX9, DIP2C, DIRC3, DLAT, DLG4, DMAP1, DMPK, DNAJB11, DNAJC10,
DNAJC17, DNAJC2, DNAJC27, DNAJC27-AS1, DNAJC7, DNLZ, DOCK7, DPCD, DPP3, DRD4, DSCC1, DSP, DTYMK, DUS4L, DUSP2, DUSP6, DYNLT1, DYNLT2, DYNLT2B, E2F5, ECSIT, EEF1AKMT2, EFCAB6, EFCAB7, EID1,
EIF3A, EIF3F, ELAVL1, ELFN2, ELK4, ELMOD3, ELP1, EMP1, ENTPD5, ENTREP3, EOGT, EPG5, EPS8L2, ERAL1, ERBB2, ERCC5, ERCC6, ERCC6L2, ERCC8, ERICH6, ERMARD, ESR2, ESRRA, EVC, EXO1,
EXOC6, EXOSC5, EXOSC8, EYA4, F3, FAF1, FAF2, FAHD2A, FAM13B, FAM149B1, FAM161B, FAM168B, FAM218A, FAM3A, FAM89B, FANCM, FBF1, FBRS, FBXL6, FBXL9P, FBXO17, FBXW9, FCHSD1, FCSK, FDXACB1,
FECH, FEM1C, FER, FERRY3, FGF5, FIGNL1, FIS1, FIZ1, FLCN, FNIP1, FNTA, FOXN2, FRMD8, FYTTD1, G2E3, GABPA, GAK, GALNS, GAN, GATB, GBGT1, GCAT, GDI2, GEMIN2, GET1,
GFPT1, GIN1, GLB1, GLIS1, GLTPD2, GLYCTK, GMFB, GNAS-AS1, GNAT2, GNPDA1, GNRHR2, GOLGA1, GOLGA2, GOLGA4, GOLGA8B, GOLGB1, GOLT1B, GON7, GPAA1, GPER1, GPR161, GPR17, GPX8, GRIK2, GRSF1,
GSAP, GSTK1, GSTM4, GTF2E1, GTF2F2, GTF2H1, GTF3C6, GTPBP1, H1-10, H2AC16, H2AC17, H2AC7, H2BC17, H2BC21, H2BC7, H3C4, H4C16, H4C9, HABP4, HACE1, HACL1, HARBI1, HAUS2, HDAC11, HDAC2,
HDHD3, HEATR6, HECTD3, HERC3, HERC4, HEXIM2, HGS, HIC1, HIGD2A, HINT1, HIPK3, HIRIP3, HIVEP3, HNRNPA1L2, HNRNPF, HNRNPL, HOXA6, HPS4, HS2ST1, HS3ST3B1, HSD17B10, HSPA4, HSPBAP1, HTATIP2, HTR1B,
ICE2, ID2B, IDUA, IFITM2, IFNE, IGF2BP1, IGFLR1, IKBKG, IKZF4, IL10RB, IL11, IL17RC, IL1B, IL32, IL6ST, IMP4, IMPA1, INO80E, INPP5J, INTS6, IPMK, IQCC, IRAK1BP1, IRAK4, IRF6,
ISCA2, ISY1, ISY1-RAB43, ITGB2, ITGB3BP, ITGBL1, ITPR1, KANK2, KBTBD6, KCNE4, KCNJ13, KCTD13, KCTD18, KCTD3, KCTD5, KCTD9, KDM3B, KIAA0319L, KIAA0408, KIAA1614, KIF18A, KIF24, KIF2C, KIF4A, KIFAP3,
KLC4, KLF10, KPTN, KRABD4, KREMEN1, KRTCAP2, LACC1, LAMTOR3, LANCL1, LATS2, LDAH, LEKR1, LENG1, LETMD1, LIAS, LIF, LIMA1, LIMD2, LINC00102, LINC00339, LINC00471, LINC00515, LINC00652, LINC00685, LINC02908,
LINS1, LIPT1, LNPEP, LOC100128288, LOC100128398, LOC100129148, LOC100130880, LOC100130950, LOC100134868, LOC100288069, LOC100288123, LOC100288181, LOC100379224, LOC100506314, LOC100506321, LOC100506469, LOC100506548, LOC100506844, LOC100507462, LOC143666, LOC148413, LOC148696, LOC152225, LOC220729, LOC283299,
LOC339874, LOC399715, LOC441242, LOC641367, LOC644656, LOC646999, LOC648987, LOC728024, LOC728392, LPAR6, LPCAT2, LPCAT4, LRFN3, LRRC28, LRRC4, LRRC47, LRRC57, LRRFIP2, LRRTM2, LRSAM1, LRWD1, LSM10, LSM5, LSM7, LZTS2,
MACROD1, MAD2L1, MAGEH1, MAGI3, MAN2A2, MAN2B1, MAN2B2, MAP1A, MAP3K13, MAP3K2, MAPK8, MAVS, MB21D2, MCM10, MCM8, MCRS1, MED13L, MED17, MED6, MED8, METAP1D, METTL17, METTL25, METTL2B, METTL5,
METTL9, MFAP1, MFF, MIEF2, MINDY1, MIR106B, MIR107, MIR1178, MIR1248, MIR1278, MIR128-1, MIR1304, MIR1305, MIR1322, MIR1537, MIR181B2, MIR185, MIR18A, MIR1908, MIR190A, MIR199B, MIR19A, MIR19B1, MIR20A, MIR22,
MIR25, MIR2682, MIR299, MIR31, MIR3129, MIR3130-1, MIR3130-2, MIR3154, MIR3162, MIR3183, MIR3184, MIR3190, MIR3191, MIR3199-1, MIR337, MIR33B, MIR3661, MIR374A, MIR374B, MIR374C, MIR377, MIR381, MIR3912, MIR3920, MIR3944,
MIR3975, MIR409, MIR411, MIR421, MIR423, MIR4295, MIR4312, MIR4458, MIR4466, MIR4531, MIR454, MIR4637, MIR4657, MIR4680, MIR4683, MIR4690, MIR4720, MIR4730, MIR4734, MIR4738, MIR4744, MIR4754, MIR4774, MIR4799, MIR487B,
MIR505, MIR539, MIR545, MIR580, MIR590, MIR591, MIR610, MIR618, MIR623, MIR671, MIR744, MIR889, MIR92A1, MIR92B, MIR93, MIR937, MIR940, MIR942, MIRLET7D, MKNK2, MKS1, MMAB, MMP1, MMS22L, MON2,
MORF4L1, MORN2, MPC1, MPDU1, MRNIP, MRPL2, MRPL30, MRPL43, MRPL45P2, MRPL47, MRPS12, MRPS16, MRPS7, MRPS9, MSANTD3-TMEFF1, MSRA, MT1E, MTIF2, MTMR11, MTMR9LP, MTRNR2L4, MTX1, MUTYH, MVD, MVK,
MXD1, MXRA7, MYCBP, MYRF-AS1, NAA16, NABP2, NADSYN1, NAP1L5, NAT14, NAT9, NAXE, NBEAL1, NBEAL2, NCAPD3, NCOA2, NDOR1, NDRG3, NDUFA12, NDUFA6, NDUFAF1, NDUFAF7, NDUFS5, NDUFV2, NECAB3, NECAP1,
NECTIN3-AS1, NEK3, NEK7, NEMP2, NFKB1, NFKBIA, NFKBIB, NFYC, NGLY1, NHLRC2, NIPBL, NIPSNAP1, NKIRAS1, NLN, NLRP14, NMRAL1, NOL8, NOP16, NOP9, NPC2, NR2F2, NRM, NSA2, NSL1, NSMCE1,
NTAQ1, NUDT16, NUDT19, NUDT2, NUDT22, NUDT3, NUP188, NUP54, NUTF2, OBI1, OFD1, OGG1, OIP5, ORC2, ORC4, OSBPL11, OSCP1, OSER1, OSTM1, OTUB1, OTUD4, P3H1, PA2G4P4, PACS1, PAFAH1B1,
PAN2, PAPOLA, PARP10, PARP4, PARP9, PATJ, PATZ1, PCBP1, PCBP4, PCDHGA10, PCIF1, PCNX2, PDCD11, PDCD4, PDCD6IP, PDE3A, PDXDC1, PECR, PER1, PET100, PEX1, PEX11A, PEX3, PFAS, PFKFB4,
PGAP3, PGM2, PHPT1, PHRF1, PICK1, PIF1, PIGB, PIGL, PIGM, PIGP, PIGX, PIH1D1, PIK3CB, PILRB, PKIB, PLAGL2, PLEKHA4, PLEKHG2, PLEKHH3, PLEKHM3, PLGRKT, PLK1, PLOD2, PLOD3, PML,
PMS1, PMS2, PNKD, PNPLA3, POFUT1, POFUT4, POLDIP3, POLI, POLL, POLR1A, POLR1C, POLR1H, POLR2H, POLRMT, POM121C, POP4, PORCN, PP12613, PPHLN1, PPIG, PPIL3, PPP1R15B, PPP2CA, PPP3CA, PRAG1,
PRCP, PRIM2, PRPF38B, PRPF39, PRPS2, PRR19, PRRC2B, PRUNE1, PRXL2C, PSEN1, PSMB1, PSMD10, PSME2, PSME3IP1, PSMG3, PSPH, PTCD3, PTGS2, PTK2B, PTMS, PTPA, PTPN12, PTPN18, PTTG1, PURB,
PUS7L, PVT1, PYCR1, PYGO1, QNG1, QPCTL, QRFP, QRSL1, QTGAL, R3HDM4, RAB11FIP2, RAB14, RAB15, RAB1A, RABGEF1, RABGGTA, RABL2A, RABL3, RAC1, RACK1, RAD51AP1, RAD51C, RAI14, RAMAC, RAP1GDS1,
RAP2A, RARG, RASA1, RASSF5, RAVER2, RB1, RBAK, RBAK-RBAKDN, RBM24, RBM48, RBPMS, RCOR3, RECK, RECQL, REL, RESF1, RETREG2, RETSAT, REXO1, RFC2, RFT1, RFXAP, RGS2, RIC8A, RICTOR,
RIOK3, RIPK1, RIPOR2, RLF, RNF126, RNF185, RNF25, RNF31, RNF4, RNGTT, RP2, RPL12, RPL15, RPL26, RPL7, RPL9, RPRD2, RPS15AP10, RPS23, RPS27A, RPS2P32, RPS5, RPS6KA1, RRAGC, RSPRY1,
RTF1, RTL8B, RTN4IP1, RUBCN, RUFY3, RWDD4, S100A13, S100G, SAFB, SALL1, SAMD8, SAMD9L, SAP30, SAP30L, SARM1, SARS2, SASS6, SCARNA1, SCARNA7, SCARNA8, SCARNA9, SCLT1, SCO1, SCRN1, SCYL2,
SDF2L1, SDHAF2, SDHAF4, SEC11A, SEC61G, SECTM1, SELENOF, SELENOI, SELENOT, SEMA4B, SEMA7A, SENP2, SENP5, SEPSECS, SERINC1, SERPINB8, SERPINE1, SETDB2, SFXN4, SGSH, SGTB, SHCBP1, SHPK, SIPA1L3, SIRT2,
SIRT5, SLC13A3, SLC16A13, SLC1A1, SLC22A17, SLC25A12, SLC25A38, SLC25A39, SLC25A40, SLC25A5-AS1, SLC26A11, SLC30A1, SLC30A6, SLC33A2, SLC35A4, SLC35H1, SLC38A12, SLC38A9, SLC49A4, SLC4A7, SLC4A8, SLC52A2, SLC66A1, SLC67A1-AS, SLC67A2,
SLC7A5P1, SLC9A3-OT1, SLC9A7, SLF1, SLIT2, SMAD5, SMARCA4, SMC2, SMC5, SMCR8, SMIM43, SMIM5, SMIM8, SMPD1, SNAPC4, SNHG6, SNORA1, SNORA12, SNORA14B, SNORA16B, SNORA17A, SNORA28, SNORA33, SNORA44, SNORA51,
SNORA55, SNORA58, SNORA5B, SNORA60, SNORA61, SNORA63, SNORA64, SNORA65, SNORA69, SNORA71B, SNORA71E, SNORA74A, SNORA8, SNORA80B, SNORA81, SNORD100, SNORD105, SNORD11, SNORD110, SNORD113-4, SNORD113-5, SNORD114-10, SNORD114-11, SNORD114-15, SNORD114-22,
SNORD114-23, SNORD114-4, SNORD114-8, SNORD116-1, SNORD116-23, SNORD116-7, SNORD121B, SNORD127, SNORD15B, SNORD17, SNORD19B, SNORD21, SNORD28, SNORD29, SNORD30, SNORD37, SNORD38A, SNORD38B, SNORD45B, SNORD50B, SNORD53, SNORD60, SNORD7, SNORD73A, SNORD74,
SNORD75, SNORD79, SNORD80, SNORD83B, SNORD86, SNORD87, SNORD88A, SNORD88C, SNORD91A, SNORD91B, SNORD95, SNRPD2, SNX32, SNX9, SOD2, SPA17, SPACA9, SPAG5, SPAG5-AS1, SPAG7, SPATA25, SPATA33, SPCS3, SPEN, SPOCD1,
SPPL2B, SPRING1, SPTY2D1, SRP9, SRRD, SS18, SSU72, ST7-OT3, STAM, STAU2, STBD1, STK11IP, STRA13, STYX, SUCLG1, SUGT1, SUGT1P1, SUPT4H1, SWT1, SYNE3, SYT15, SYVN1, SZT2, TAF11, TAF3,
TAF6L, TAF7, TAPBPL, TAS2R19, TATDN3, TBC1D32, TBC1D8B, TBCCD1, TBCK, TBK1, TBXA2R, TCF20, TERC, TESK1, TET2, TEX264, TEX55, TFIP11, TGFBI, TGS1, THAP5, THAP7-AS1, THAP8, THBS3, THYN1,
TIAL1, TIGD2, TMCO1, TMEM106C, TMEM120A, TMEM128, TMEM132A, TMEM161A, TMEM161B, TMEM169, TMEM175, TMEM203, TMEM208, TMEM216, TMEM220, TMEM237, TMEM244, TMEM263, TMEM68, TMPPE, TNFRSF11B, TNFSF12, TNFSF12-TNFSF13, TNPO2, TOMM6,
TOP2B, TOP3A, TOR1B, TP53TG1, TPRKB, TPRN, TPX2, TRAF7, TRAPPC11, TRAPPC12, TRAPPC2, TRAPPC2L, TRAPPC6B, TRIM14, TRIM16, TRIM23, TRIM3, TRIM35, TRIM46, TRIM55, TRIM61, TRIM65, TRMT112, TRMT13, TRMT1L,
TRMT6, TRPA1, TRPM7, TSGA10, TSLIG1, TSLIG3A, TSPAN14, TTC12, TTC14, TTC3, TTC31, TTC39B, TTK, TTLL5, TUBA1B, TUBA1C, TUBB2A, TUBB2B, TUBB4B, TUBGCP3, TUBGCP4, TUFM, TUSC1, TUSC2, TWNK,
TXNIP, TYMS, UAP1, UBALD1, UBE2D2, UBE2D4, UBE2G1, UBE3A, UBN1, UBQLN4, UBR7, UBXN7, UBXN8, UFC1, UFL1, UNC50, UNC93B1, UNK, UPF3A, UQCC1, UQCC3, URB1, URB1-DT, URGCP, UROD,
USO1, USP38, USP5, USP51, USP54, USP8, UTP14C, VAMP4, VAPA, VIPAS39, VIRMA, VKORC1L1, VPS26B, VPS35L, VPS41, WARS2, WASHC2C, WBP1, WDFY1, WDPCP, WDR33, WDR35, WDR37, WDR4, WDR5B,
WDR83, WDR93, WHAMM, WIPF2, WNT5B, XAB2, XIAP, XRN2, YARS1, YIF1B, YIPF1, YIPF3, YWHAE, YWHAZ, ZBED6, ZBTB25, ZC2HC1A, ZC3H13, ZDHHC4, ZFP30, ZFPL1, ZFPM2, ZFR, ZFYVE26, ZFYVE9,
ZNF141, ZNF142, ZNF143, ZNF181, ZNF214, ZNF215, ZNF225, ZNF234, ZNF236, ZNF248, ZNF251, ZNF252P, ZNF252P-AS1, ZNF343, ZNF358, ZNF366, ZNF382, ZNF407, ZNF415, ZNF420, ZNF436, ZNF436-AS1, ZNF438, ZNF470, ZNF480,
ZNF485, ZNF524, ZNF528, ZNF529, ZNF561, ZNF569, ZNF579, ZNF582, ZNF583, ZNF585A, ZNF619, ZNF664, ZNF664-RFLNA, ZNF747, ZNF76, ZNF77, ZNF785, ZNF8, ZNF830, ZNF839, ZNF846, ZNG1B, ZNHIT1, ZSCAN23, ZSWIM8,
ZWINT, ZZZ3

Set: H3K79me1_IMR90
